Organism: Sus scrofa
Source: Gene Ontology annotations
Aspect: cellular component
Evidence codes: IEA electronic annotation

Genes annotated directly (3):
- ACVR2A (activin A receptor type 2A): part of, IEA
- INHA (inhibin subunit alpha): part of, IEA
- TGFBR3 (transforming growth factor beta receptor 3): part of, IEA

GO term: inhibin-betaglycan-ActRII complex
A protein complex that consists of inhibin, type III transforming growth factor beta receptor (also known as betaglycan), and the type II activin receptor ActRII. The complex is thought to negatively regulate the activity of activin B.
Identifier: GO:0034673
Parent terms: is a plasma membrane protein complex
